# zim-1 (C2H2-type domain-containing protein)

Organism: Caenorhabditis elegans
Source: TransmiR v3, ChIP-seq

Level 1: binding at a predicted promoter (31):
- cel-mir-66
- cel-mir-8205
- cel-mir-1824
- cel-mir-38
- cel-mir-4938
- cel-mir-37
- cel-mir-56
- cel-mir-8206
- cel-mir-55
- cel-mir-35
- cel-mir-60
- cel-mir-229
- cel-mir-5552
- cel-mir-243
- cel-mir-78
- cel-mir-54
- cel-mir-40
- cel-mir-8200
- cel-mir-65
- cel-mir-2
- cel-mir-41
- cel-mir-239a
- cel-mir-2216
- cel-mir-64
- cel-mir-5549
- cel-mir-71
- cel-mir-58b
- cel-mir-36
- cel-mir-249
- cel-mir-39
- cel-mir-58c

Level 2: binding at a promoter supported by high-throughput data (1):
- cel-let-7
